Organism: Rattus norvegicus
Source: Alliance of Genome Resources disease annotations
Evidence codes: IEA electronic annotation

Associated genes (4):
- Ccr5 (C-C motif chemokine receptor 5): marker via orthology, IEA based on CCR5 (Hsa)
- Ifng (interferon gamma): marker via orthology, IEA based on IFNG (Hsa)
- Il4 (interleukin 4): marker via orthology, IEA based on IL4 (Hsa)
- Slc6a4 (solute carrier family 6 member 4): marker via orthology, IEA based on SLC6A4 (Hsa)

Further genes annotated to more specific terms (22):
- Sod1 (superoxide dismutase 1)
- Ccr3 (C-C motif chemokine receptor 3)
- Cat (catalase)
- RT1-Ba (RT1 class II, locus Ba)
- Col1a1 (collagen type I alpha 1 chain)
- Foxp3 (forkhead box P3)
- Mmp2 (matrix metallopeptidase 2)
- Csf2 (colony stimulating factor 2)
- Nfe2l2 (NFE2 like bZIP transcription factor 2)
- Tlr2 (toll-like receptor 2)
- Lta (lymphotoxin alpha)
- Tlr9 (toll-like receptor 9)
- Mbl2 (mannose binding lectin 2)
- Ccl4 (C-C motif chemokine ligand 4)
- Tlr4 (toll-like receptor 4)
- Cd163 (CD163 molecule)
- Hmox1 (heme oxygenase 1)
- Slc11a1 (solute carrier family 11 member 1)
- Il10 (interleukin 10)
- Tnf (tumor necrosis factor)
- Il17a (interleukin 17A)
- Il2rb (interleukin 2 receptor subunit beta)

Disease: leishmaniasis
A parasitic protozoa infectious disease that involves infection caused by protozoan parasite of the genus Leishmania, which is transmitted by the bite of sand fly (subfamily Phlebotominae).
Identifier: DOID:9065
Synonyms: leishmaniases
Parent terms: is a parasitic protozoa infectious disease; is a Euglenozoa Infections; is a Parasitic Skin Diseases
Child terms with annotated genes: cutaneous leishmaniasis (15); visceral leishmaniasis (13)
